# Polydactyly postaxial

Organism: Homo sapiens
Source: Enrichr library Rare Diseases GeneRIF ARCHS4 Predictions
Set type: genes associated with a disease
Resource: https://www.ncbi.nlm.nih.gov/gene/about-generif

Genes (200):
CCDC40, INTU, FAM81B, LRRC71, TTLL9, CCDC190, CCDC122, CCDC30, DNAI7, BLOC1S6, SBF2, AGBL2, TSPAN19, CIBAR2, TSPAN6, CFAP206, PLEKHA5, DNAH10, SANBR, STK33, FTO, DCDC2B, CIMAP3, DNAH5, CEP126,
NWD1, CFAP52, IL17RD, KIAA1328, VWA3B, FAM228B, DNAH2, FAM216B, SAXO2, C7orf57, CFAP70, TPPP3, TTC21A, DNAH11, FHAD1, HOATZ, DRC3, ASB3, ASTN2, SPEF1, ENAH, IFT38, ERICH3, SYNE2, FRMPD2,
RPAP2, CEP112, HYDIN, FZD3, TMEM67, SPAG6, CFAP221, MAGED2, EML1, SNTN, CDHR3, SEPTIN11, WDR19, PRSS12, SRGAP3, PPIL6, LRRC43, CLXN, CNN3, ZMYND10, CFAP54, DNAH3, RCN2, CNGA4, CCDC33,
CFAP46, DOCK7, TMEM231, LRTOMT, FAM227A, ZBBX, CCDC146, GLI3, DYNC2H1, NEK10, FANK1, GAS2L2, CFAP126, DTHD1, TEX9, CEP97, EFCAB6, DNAL1, FOXJ1, DNAH6, DRC9, DZIP1L, NPHP1, CFAP91, TCTN1,
DNAI3, LRP6, SPAG17, ZNF621, PTPN13, CFAP263, UGGT2, DNAH9, DNAH12, EPB41L4A, SPATA6, NSUN7, TCTN2, ARMC9, ATP9B, CCDC17, DNAI1, CDON, VPS13B, CFAP100, APOBEC4, ADGB, CDH2, CAPSL, CLN5,
MPDZ, NEDD4, ODF2L, CIMIP1, FRK, SPAG16, LDLRAD1, ADAMTSL3, CETN2, ZSCAN30, EFHC1, DNAJC10, PHIP, ECT2L, RPGRIP1L, CFAP157, RSPH4A, ODAD2, C1orf87, ARMC3, DENND2B, ODAD1, BMPR1A, TMEM212, ARHGAP28,
KATNAL1, UBXN10, C11orf16, SPATA18, DNAH7, C6orf118, WDR38, TMEM45A, DRC1, CC2D2A, CFAP45, DCDC1, DNAAF1, CFAP69, DNALI1, TSNAXIP1, VWA3A, NEK11, TIGD1, IFT81, LRRC10B, CFAP43, PCNX4, RASEF, TEKT1,
MBD5, RFX3, CPLANE1, PCM1, SPEF2, RP11-467J12.4, WTIP, CHD7, RSPH1, CSPP1, C2orf81, CFAP65, TMEM232, FSIP2, KIAA2012, MDH1B, LRRC46, IFT22, CFAP44, HTN1, FAM241A, TOGARAM2, WDR27, NOPCHAP1, SPA17
